# cytosol (part 1 of 2)

Organism: Drosophila melanogaster
Source: Gene Ontology annotations
Aspect: cellular component
Evidence codes: EXP inferred from experiment; HDA high-throughput direct assay; IBA biological aspect of ancestor; IC inferred by curator; IDA direct assay; IEA electronic annotation; IMP mutant phenotype; IPI physical interaction; ISM sequence model; ISS sequence or structural similarity; NAS non-traceable author statement; TAS traceable author statement

The part of the cytoplasm that does not contain organelles but which does contain other particulate matter, such as protein complexes.

Genes annotated directly (806):
- dhd: is active in, IBA | located in, IDA PMID:27876811; ISM PMID:36203893
- CG4975 (uncharacterized protein): is active in, IBA | located in, IDA PMID:17392269
- CG12822: is active in, IC PMID:41654963
- CCT4: located in, HDA PMID:25294944
- Nt5a (5' nucleotidase A): is active in, NAS PMID:33462198
- DCX-EMAP: is active in, IDA PMID:37651176
- tRNA:Ser-AGA-2-4 (transfer RNA:Serine-AGA 2-4): located in, IC PMID:26673694
- tRNA:Glu-CTC-2-2: located in, IC PMID:26673694
- Rnb: located in, HDA PMID:25294944
- AGO2 (Argonaute 2): located in, HDA PMID:25294944
- rin: is active in, IBA | located in, IDA PMID:10725247
- ais: located in, IDA PMID:35413237
- tRNA:Arg-ACG-1-1: located in, IC PMID:26673694
- CG10298: located in, ISS PMID:19309003
- Arf6: located in, IDA PMID:18039970
- tRNA:Ser-CGA-1-2: located in, IC PMID:26673694
- tRNA:Phe-GAA-1-8: located in, IC PMID:26673694
- tRNA:Leu-CAG-1-1: located in, IC PMID:26673694
- Ipo9: is active in, IBA | located in, IDA PMID:33632744
- eRF3: located in, HDA PMID:25294944; IEA
- bdwf: located in, IDA PMID:37047316
- tRNA:Val-AAC-2-4: located in, IC PMID:26673694
- tRNA:Cys-GCA-1-3: located in, IC PMID:26673694
- RpLP0: located in, IDA PMID:8932386
- Pgi: is active in, IBA | located in, IDA PMID:109448
- tRNA:Glu-CTC-3-6: located in, IC PMID:26673694
- AMPdeam: located in, HDA PMID:25294944
- EndoG (Endonuclease G): located in, IDA PMID:25139236
- tRNA:Lys-CTT-1-7: located in, IC PMID:26673694
- HSPBAP1: is active in, IBA | located in, IDA PMID:28701701
- Fim: located in, HDA PMID:25294944
- Cdk12: is active in, IDA PMID:39601580
- Adk2: is active in, IBA | located in, HDA PMID:25294944
- tRNA:Pro-TGG-1-3: located in, IC PMID:26673694
- tRNA:Gly-GCC-1-9: located in, IC PMID:26673694
- msn: located in, IDA PMID:31160382
- tRNA:Ala-AGC-2-6: located in, IC PMID:26673694
- heph: located in, HDA PMID:25294944
- cup: located in, HDA PMID:25294944
- Irp-1B: is active in, IBA | located in, IMP PMID:31784520
- tRNA:Gly-GCC-1-7: located in, IC PMID:26673694
- tRNA:Lys-CTT-1-3 (transfer RNA:Lysine-CTT 1-3): located in, IC PMID:26673694
- Mkp3: is active in, IBA | located in, IDA PMID:11742539; IDA PMID:24348264
- Pli: located in, IDA PMID:24632597
- Mocs2A: is active in, NAS PMID:29491838 | located in, IEA; ISS
- tRNA:Ile-AAT-1-9: located in, IC PMID:26673694
- eIF2Bepsilon: located in, IEA; ISS PMID:10908586
- CG3909: is active in, IC PMID:38881530
- CG1640: located in, HDA PMID:25294944
- tRNA:Glu-CTC-3-5: located in, IC PMID:26673694
- Vav: located in, IDA PMID:14555990
- tRNA:Ala-AGC-2-4: located in, IC PMID:26673694
- Hsp110: is active in, IBA | located in, HDA PMID:25294944
- eIF4A: located in, IDA PMID:17115029
- tRNA:Val-CAC-2-3: located in, IC PMID:26673694
- sav (salvador): is active in, IBA | located in, IDA PMID:22280890; TAS
- tRNA:Arg-TCT-1-1: located in, IC PMID:26673694
- Stat92E: located in, IDA PMID:12967563; IDA PMID:18424141; IDA PMID:32917740; IDA PMID:36817462; 1 more
- eIF4H1 (eukaryotic translation initiation factor 4H1): located in, ISS PMID:10908586
- tRNA:Met-CAT-1-3: located in, IC PMID:26673694
- tRNA:Lys-CTT-1-1: located in, IC PMID:26673694
- CG8036 (uncharacterized protein): is active in, IBA | located in, HDA PMID:25294944
- tRNA:Met-CAT-1-4: located in, IC PMID:26673694
- tRNA:Gln-TTG-1-2: located in, IC PMID:26673694
- eIF3b: located in, ISS PMID:10908586
- eIF4H2: located in, ISS PMID:10908586
- CG33158: is active in, IBA | located in, HDA PMID:25294944
- cact: is active in, IBA | located in, IDA PMID:8227123; IDA PMID:9025065; IDA PMID:9553105; TAS
- eEFSec: located in, IC PMID:18772345
- Idh: is active in, IDA PMID:28827794; IBA
- tRNA:Lys-CTT-1-13: located in, IC PMID:26673694
- Apc: located in, IDA PMID:12297098; IDA PMID:9657150; TAS
- rudhira: located in, HDA PMID:25294944
- tRNA:Ser-AGA-2-3: located in, IC PMID:26673694
- tral (trailer hitch): located in, HDA PMID:25294944
- hpo: located in, IDA PMID:20159598; IDA PMID:22215676; IDA PMID:28292426; TAS
- Prx5: located in, IDA PMID:19128239
- GstO2: located in, IDA PMID:24533905
- srl: located in, IDA PMID:19910925
- tRNA:Asp-GTC-1-11: located in, IC PMID:26673694
- tRNA:iMet-CAT-1-4 (transfer RNA:initiator Methionine-CAT 1-4): located in, IC PMID:26673694
- cry: located in, IDA PMID:10417378; TAS
- Usp7: is active in, IBA | located in, IDA PMID:26120032
- Mdh1: is active in, IBA | located in, IDA PMID:109448
- tRNA:Asn-GTT-1-1: located in, IC PMID:26673694
- Rga: located in, IDA PMID:20504953
- p115: located in, IDA PMID:37683644
- tRNA:Leu-TAG-1-1: located in, IC PMID:26673694
- Hsl: is active in, IBA | located in, IDA PMID:22505614
- Trxr1: is active in, IBA | located in, HDA PMID:25294944
- tRNA:Arg-TCG-2-4: located in, IC PMID:26673694
- tRNA:Ser-TGA-1-1: located in, IC PMID:26673694
- CG6724: located in, HDA PMID:25294944
- ref(2)P: located in, IDA PMID:22952930
- tim: located in, IDA PMID:10417378; IDA PMID:27489346; TAS
- Pax: is active in, IDA PMID:39794306 | located in, HDA PMID:25294944
- galectin: located in, IDA PMID:11809773
- tRNA:Pro-AGG-1-3: located in, IC PMID:26673694
- tRNA:Trp-CCA-2-4: located in, IC PMID:26673694
- kipf: located in, HDA PMID:25294944
- mask: located in, IDA PMID:11782402; HDA PMID:25294944
- Tango4: located in, IDA PMID:16452979
- dre4: located in, IDA PMID:19605348
- tRNA:Ser-AGA-2-5: located in, IC PMID:26673694
- sima: located in, IDA PMID:12215541; IDA PMID:16278294; IDA PMID:19587118
- tRNA:Gly-GCC-1-5: located in, IC PMID:26673694
- Tailor: is active in, IDA PMID:27974621
- mil (milkah): located in, IDA PMID:23454210
- tRNA:Val-AAC-1-1 (transfer RNA:Valine-AAC 1-1): located in, IC PMID:26673694
- CG17917: located in, ISS PMID:19309003
- TrxT: is active in, IBA | located in, ISM PMID:36203893
- armi: is active in, IDA PMID:25049272; IBA | located in, IDA PMID:31833223
- cN-IIIB: located in, IDA PMID:23223233
- tRNA:Gly-TCC-1-3: located in, IC PMID:26673694
- PGRP-LE: located in, IDA PMID:16767093; TAS
- cGlr2: is active in, IC PMID:34261128
- Rsbp15 (Radial spoke binding protein 15): located in, IDA PMID:31281031
- CAH1: located in, ISM PMID:22989910
- tRNA:Asp-GTC-1-2: located in, IC PMID:26673694
- Ubr3: located in, IDA PMID:27195754
- Dis3l2: is active in, IDA PMID:27974621
- Mi-2: located in, HDA PMID:25294944
- tRNA:Lys-CTT-1-2: located in, IC PMID:26673694
- eIF3m (eukaryotic translation initiation factor 3 subunit m): located in, IDA PMID:16452979
- Men: is active in, IDA PMID:120193 | located in, IDA PMID:12398416; HDA PMID:25294944
- tRNA:Lys-CTT-1-12 (transfer RNA:Lysine-CTT 1-12): located in, IC PMID:26673694
- Dtwd2: is active in, IC PMID:33253256
- tRNA:Met-CAT-1-1: located in, IC PMID:26673694
- zda: is active in, IBA | located in, IDA PMID:28904211
- Usp8: located in, IDA PMID:22253573
- Wbp2: located in, IDA PMID:21311569
- EndoA: is active in, IBA | located in, IDA PMID:11927550; IDA PMID:22998870
- Ald1: is active in, IBA | located in, HDA PMID:25294944
- CG17931 (uncharacterized protein): is active in, IBA | located in, HDA PMID:25294944
- tRNA:Tyr-GTA-1-9: located in, IC PMID:26673694
- Tsf2: located in, HDA PMID:25294944
- lmd (lame duck): located in, IDA PMID:11714674
- ave: located in, IDA PMID:16600911; TAS
- Akt: located in, IDA PMID:17079271; IDA PMID:18827008; TAS; IEA
- gvl: located in, HDA PMID:25294944
- Lasp: located in, HDA PMID:25294944
- CG17683: is active in, NAS PMID:29491838
- tRNA:Glu-TTC-1-2: located in, IC PMID:26673694
- Nt5b: is active in, NAS PMID:33462198 | located in, ISS
- tRNA:Gln-CTG-3-1 (transfer RNA:Glutamine-CTG 3-1): located in, IC PMID:26673694
- eIF1A: located in, HDA PMID:25294944; ISS PMID:9778506
- S6k: located in, HDA PMID:25294944; TAS
- hppy (happyhour): located in, IDA PMID:21267071
- orb2: located in, HDA PMID:25294944
- tRNA:iMet-CAT-1-1: located in, IC PMID:26673694
- CG46385: located in, HDA PMID:25294944
- Fmo-2: located in, IDA PMID:15352153
- tRNA:Arg-ACG-1-5: located in, IC PMID:26673694
- Hakai: located in, IDA PMID:34145251
- Oda: located in, HDA PMID:25294944
- tRNA:Pro-AGG-1-4: located in, IC PMID:26673694
- MFS3 (Major Facilitator Superfamily Transporter 3): located in, HDA PMID:25294944
- tRNA:Pro-TGG-1-4: located in, IC PMID:26673694
- Grx3: is active in, IBA | located in, ISM PMID:36203893
- RpS23: located in, HDA PMID:25294944; IEA
- tRNA:Ser-GCT-2-2: located in, IC PMID:26673694
- otu: is active in, IDA PMID:40215271 | located in, IDA PMID:11287191; IDA PMID:1737618; IDA PMID:7851643
- tRNA:iMet-CAT-1-3: located in, IC PMID:26673694
- Pex5 (Peroxin 5): is active in, IBA | located in, IDA PMID:26865094; IEA
- Tsc1: is active in, IDA PMID:12172554 | located in, TAS
- tRNA:iMet-CAT-1-2: located in, IC PMID:26673694
- Gclc: located in, IDA PMID:19036725
- fu: located in, IDA PMID:10825151; IDA PMID:21844892; TAS
- Treh: is active in, IDA PMID:30918052
- HemK2: is active in, IDA PMID:38881530
- Med: located in, IDA PMID:9502724; IDA PMID:9502733
- Rok: is active in, TAS PMID:35876688 | located in, TAS
- tRNA:Thr-AGT-1-1 (transfer RNA:Threonine-AGT 1-1): located in, IC PMID:26673694
- Cf2: located in, IDA PMID:9553046
- Mzt1: is active in, IDA PMID:34660584
- tRNA:Leu-AAG-1-4: located in, IC PMID:26673694
- Kr-h1: located in, IDA PMID:29180716
- CG5504: located in, IDA PMID:12783860; IEA
- Madm: located in, IDA PMID:16452979
- tRNA:Glu-CTC-3-3: located in, IC PMID:26673694
- Sema2a (Semaphorin 2a): located in, HDA PMID:25294944
- tRNA:Arg-TCG-2-2: located in, IC PMID:26673694
- tkv: located in, HDA PMID:25294944
- bel: located in, HDA PMID:25294944
- shep (alan shepard): is active in, IBA | located in, HDA PMID:25294944
- ORMDL: located in, HDA PMID:25294944
- Psa: is active in, ISS PMID:23911349
- Taldo: located in, IDA PMID:12459274
- Ptpmeg: located in, HDA PMID:25294944
- Mob4: located in, IDA PMID:20392941
- tRNA:Lys-CTT-1-6: located in, IC PMID:26673694
- tRNA:Pro-TGG-1-2: located in, IC PMID:26673694
- cos: located in, IDA PMID:10825151; IDA PMID:21844892; IDA PMID:9244298; TAS
- tRNA:Asn-GTT-1-5 (transfer RNA:Asparagine-GTT 1-5): located in, IC PMID:26673694
- tRNA:Leu-CAG-1-6: located in, IC PMID:26673694
- Cpn: is active in, IDA PMID:23077055; IDA PMID:8094559
- tRNA:Asp-GTC-1-7: located in, IC PMID:26673694
- tRNA:Glu-CTC-1-1: located in, ISM PMID:26673694
- Mlc1: located in, HDA PMID:25294944
- Pop2: located in, HDA PMID:25294944
- step: located in, HDA PMID:25294944
- CBP: located in, HDA PMID:25294944
- tRNA:Ala-AGC-2-9: located in, IC PMID:26673694
- Gad1: located in, HDA PMID:25294944
- tRNA:Asp-GTC-1-6: located in, IC PMID:26673694
- tRNA:His-GTG-1-1: located in, IC PMID:26673694
- CG4511: is active in, NAS PMID:39480878
- ric8a: is active in, IBA | located in, IDA PMID:16228012
- Mon1: located in, IDA PMID:23418349; IEA
- Gdh: located in, HDA PMID:25294944
- tRNA:Glu-CTC-3-9: located in, IC PMID:26673694
- tRNA:His-GTG-1-2: located in, IC PMID:26673694
- tRNA:Ser-AGA-3-2: located in, IC PMID:26673694
- REPTOR: located in, IDA PMID:25920570
- tRNA:Ser-GCT-2-5: located in, IC PMID:26673694
- Syp: located in, IDA PMID:29580384; IDA PMID:37882771
- tRNA:Pro-CGG-3-1: located in, IC PMID:26673694
- Usp47: is active in, IBA | located in, IDA PMID:18160715
- tRNA:Tyr-GTA-1-7: located in, IC PMID:26673694
- tRNA:Arg-ACG-1-8: located in, IC PMID:26673694
- tRNA:Arg-TCG-1-1: located in, IC PMID:26673694
- eIF3l: located in, HDA PMID:25294944
- tRNA:Ala-AGC-2-3: located in, IC PMID:26673694
- Marf1 (Meiosis regulator and mRNA stability factor 1): located in, IDA PMID:30279526
- tRNA:Phe-GAA-1-1: located in, IC PMID:26673694
- tRNA:Thr-TGT-1-1: located in, IC PMID:26673694
- tRNA:Asp-GTC-1-5: located in, IC PMID:26673694
- tRNA:Phe-GAA-1-2: located in, IC PMID:26673694
- tRNA:Pro-AGG-1-2: located in, IC PMID:26673694
- tRNA:Asn-GTT-1-8: located in, IC PMID:26673694
- tRNA:Gln-CTG-2-1: located in, IC PMID:26673694
- mgl: located in, HDA PMID:25294944
- Prosalpha6T: located in, IDA PMID:12421421
- Ciao1: is active in, NAS PMID:29491838
- tRNA:Ala-CGC-1-2: located in, IC PMID:26673694
- LKRSDH: located in, IDA PMID:18695041
- trbl: located in, IDA PMID:25329475
- CG7675: located in, HDA PMID:25294944
- rngo: located in, HDA PMID:25294944
- tws: is active in, IBA | located in, IDA PMID:18798690; IDA PMID:19374896; IDA PMID:21471219; HDA PMID:25294944; 2 more
- pst: located in, IDA PMID:16452979
- CCT1: located in, HDA PMID:25294944
- Lpin: located in, IDA PMID:26490996
- mal: is active in, NAS PMID:29491838
- CG7054: located in, ISS PMID:19309003
- CG14545 (uncharacterized protein): is active in, IDA PMID:40215271
- Akap200: located in, IDA PMID:10480937; IMP PMID:12223401; IEA
- KFase (Kynurenine formamidase): located in, IC PMID:4133038
- tRNA:Pro-CGG-1-1: located in, IC PMID:26673694
- CG7920 (uncharacterized protein): located in, HDA PMID:25294944
- trsn: located in, IDA PMID:17028328; IDA PMID:17275950
- dve: located in, IDA PMID:25265088
- tRNA:Trp-CCA-2-2: located in, IC PMID:26673694
- eIF3h: located in, ISS PMID:10908586
- tRNA:Glu-TTC-1-1 (transfer RNA:Glutamic acid-TTC 1-1): located in, IC PMID:26673694
- CG6983: located in, HDA PMID:25294944
- Rtnl1: located in, HDA PMID:25294944
- tRNA:Ala-TGC-1-1: located in, IC PMID:26673694
- Nubp2: is active in, NAS PMID:29491838; IBA
- Ttc1: located in, IDA PMID:37333987
- UGP: located in, HDA PMID:25294944
- eIF2beta (eukaryotic translation initiation factor 2 subunit beta): located in, IEA; ISS PMID:10908586
- tRNA:Arg-ACG-1-10: located in, IC PMID:26673694
- tRNA:Ser-TGA-2-1: located in, IC PMID:26673694
- CG32137: is active in, IC PMID:38264934
- tRNA:Cys-GCA-1-2: located in, IC PMID:26673694
- tRNA:Gly-TCC-1-4: located in, IC PMID:26673694
- tRNA:Val-AAC-1-2: located in, IC PMID:26673694
- stai: located in, HDA PMID:25294944
- tRNA:Trp-CCA-2-5: located in, IC PMID:26673694
- tRNA:Tyr-GTA-2-1: located in, IC PMID:26673694
- Gpdh1: is active in, IBA | located in, IDA PMID:109448
- tRNA:Gln-CTG-2-5: located in, IC PMID:26673694
- tRNA:Asp-GTC-1-4: located in, IC PMID:26673694
- Src64B: located in, HDA PMID:25294944
- Trf4: located in, IDA PMID:30426565
- nkd: located in, IDA PMID:18423435
- wts: located in, IDA PMID:25450375; TAS; IEA
- eIF6: is active in, IBA | located in, ISS PMID:10908586
- tRNA:Ser-CGA-1-1: located in, IC PMID:26673694
- CG1440: located in, HDA PMID:25294944
- tRNA:Ala-TGC-2-1: located in, IC PMID:26673694
- dl: located in, IDA PMID:1794309; IDA PMID:33555648; IDA PMID:8227123; IDA PMID:8846922; 1 more
- tRNA:Val-CAC-2-4: located in, IC PMID:26673694
- Top1: located in, HDA PMID:25294944
- tRNA:Lys-CTT-1-10: located in, IC PMID:26673694
- cic: located in, IDA PMID:11861482; IDA PMID:17255944
- gdrd: located in, IDA PMID:33712569
- tRNA:Ser-AGA-2-2: located in, IC PMID:26673694
- Cubn2: located in, HDA PMID:25294944
- tRNA:Pro-AGG-1-6: located in, IC PMID:26673694
- zip: located in, HDA PMID:25294944; TAS
- SmD1 (Small ribonucleoprotein particle protein SmD1): located in, HDA PMID:25294944; IEA
- Moe: located in, IDA PMID:23857773
- yki: located in, IDA PMID:18256197; IDA PMID:18313299; IDA PMID:19733165; IDA PMID:25027438; 3 more
- Grx1: located in, ISM PMID:36203893
- vimar: is active in, IBA | located in, IDA PMID:27716788; IEA
- nocte (no circadian temperature entrainment): is active in, IDA PMID:38000373; IBA
- PRAS40: located in, HDA PMID:25294944
- sisRNA:4: located in, IDA PMID:28343963
- tRNA:Phe-GAA-1-4: located in, IC PMID:26673694
- Tnpo-SR: located in, IDA PMID:12134081
- Axn (Axin): is active in, IDA PMID:27068743 | located in, IDA PMID:31189665; TAS
- tRNA:Thr-CGT-1-3 (transfer RNA:Threonine-CGT 1-3): located in, IC PMID:26673694
- Tudor-SN: is active in, IBA | located in, HDA PMID:25294944
- tRNA:Cys-GCA-3-1: located in, IC PMID:26673694
- tRNA:Leu-CAG-1-7: located in, IC PMID:26673694
- t-Grip128: is active in, IDA PMID:34660584
- Argk1: located in, HDA PMID:25294944
- Hsp26: located in, IDA PMID:32437379
- CaMKI: located in, ISS PMID:7624832
- tRNA:Asn-GTT-1-6: located in, IC PMID:26673694
- Uba4 (Ubiquitin-like activating enzyme 4): is active in, IDA PMID:26715182; ISS | located in, IEA; ISS
- ari-1: located in, IDA PMID:10880484; IDA PMID:21900267
- Spred: located in, HDA PMID:25294944
- eIF5: located in, ISS PMID:10908586
- tRNA:Asn-GTT-1-10: located in, IC PMID:26673694
- Flo2: located in, HDA PMID:25294944
- Pde11: located in, HDA PMID:25294944
- Rho1: is active in, TAS PMID:26345366; IBA | located in, TAS
- Cse1: is active in, IBA | located in, HDA PMID:25294944
- pAbp: is active in, IBA | located in, HDA PMID:25294944
- cGlr1: is active in, IC PMID:34261128
- spg: located in, IDA PMID:21283588
- Elp6: located in, ISS PMID:22645656
- Gdi: is active in, IBA | located in, HDA PMID:25294944
- Sry-alpha: located in, IDA PMID:2166703
- tRNA:Leu-AAG-1-1: located in, IC PMID:26673694
- tRNA:Ala-AGC-2-5: located in, IC PMID:26673694
- CG3902: located in, HDA PMID:25294944
- IntS8: located in, IDA PMID:36641752
- tRNA:Arg-CCT-1-2: located in, IC PMID:26673694
- tRNA:Asn-GTT-1-7: located in, IC PMID:26673694
- CG9890: located in, IDA PMID:30713769
- Pex7: is active in, IBA | located in, IDA PMID:26865094; IEA
- eEF2: is active in, IBA | located in, ISS PMID:10908586
- Tnks: is active in, IDA PMID:27068743
- Tango6 (Transport and Golgi organization 6): located in, IDA PMID:16452979
- clu (clueless): is active in, IDA PMID:19638420; IDA PMID:23342118; IDA PMID:23835532; IDA PMID:25862246; 2 more
- polo: located in, IDA PMID:35140224
- aop: located in, IDA PMID:12175485; HDA PMID:25294944; IDA PMID:30412049; IDA PMID:7781063
- NetA: located in, HDA PMID:25294944
- tRNA:Trp-CCA-2-1: located in, IC PMID:26673694
- Trx2: is active in, IBA | located in, ISM PMID:36203893
- omd: located in, IDA PMID:36641752
- tRNA:Arg-TCG-3-2: located in, IC PMID:26673694
- CG17202: is active in, IDA PMID:40215271
- Cyt-c-p: located in, IDA PMID:12356728; IDA PMID:17557079; IEA
- PPO2 (Prophenoloxidase 2): located in, IDA PMID:30974174
- tRNA:Leu-TAA-1-1: located in, IC PMID:26673694
- Cyp40 (Cyclophilin 40): is active in, IDA PMID:33176138; IBA
- Got1: is active in, IBA | located in, HDA PMID:25294944; IDA PMID:3106567
- tRNA:Gly-GCC-1-3: located in, IC PMID:26673694
- Pkn: located in, HDA PMID:25294944
- Nmnat: is active in, EXP PMID:17132048; EXP PMID:19403820; IDA PMID:26616331
- tRNA:Pro-TGG-1-1: located in, IC PMID:26673694
- tRNA:Leu-CAA-2-2: located in, IC PMID:26673694
- tRNA:Arg-TCG-2-3: located in, IC PMID:26673694
- tRNA:Gln-TTG-1-3 (transfer RNA:Glutamine-TTG 1-3): located in, IC PMID:26673694
- CG7857 (uncharacterized protein): located in, IMP PMID:39127721
- tRNA:Pro-CGG-2-2: located in, IC PMID:26673694
- Mov10: is active in, IBA | located in, IDA PMID:33693718
- tRNA:Trp-CCA-1-2: located in, IC PMID:26673694
- tRNA:SeC-TCA-1-1: located in, IC PMID:26673694
- Clic: located in, HDA PMID:25294944
- eIF4B: located in, IDA PMID:15233788; HDA PMID:25294944; IPI with eIF4E1 PMID:7893711
- tRNA:Tyr-GTA-1-6 (transfer RNA:Tyrosine-GTA 1-6): located in, IC PMID:26673694
- tRNA:Leu-CAG-1-4: located in, IC PMID:26673694
- tRNA:Glu-CTC-3-1: located in, IC PMID:26673694
- tRNA:Met-CAT-2-1: located in, IC PMID:26673694
- tRNA:Pro-AGG-1-1: located in, IC PMID:26673694
- tRNA:Glu-TTC-1-6: located in, IC PMID:26673694
- BEAF-32: located in, IDA PMID:41758946
- tRNA:Phe-GAA-1-5: located in, IC PMID:26673694
- Sema1b: located in, HDA PMID:25294944
- Pebp1: located in, IDA PMID:29719584
- Sk1: located in, IDA PMID:21321100
- tRNA:Met-CAT-1-5: located in, IC PMID:26673694
- tRNA:Ala-CGC-1-3: located in, IC PMID:26673694
- ApepP: located in, IDA PMID:11872174
- Gss1: is active in, IBA | located in, IC
- eIF4G1: located in, HDA PMID:25294944; ISS PMID:10908586
- Lk6: located in, HDA PMID:25294944
- tsr: located in, HDA PMID:25294944
- St1: located in, NAS PMID:18256476
- hth: located in, HDA PMID:25294944
- tRNA:Glu-CTC-2-1 (transfer RNA:Glutamic acid-CTC 2-1): located in, IC PMID:26673694
- tRNA:Tyr-GTA-1-8: located in, IC PMID:26673694
- tRNA:Thr-TGT-2-2: located in, IC PMID:26673694
- JMJD5: is active in, IBA | located in, IDA PMID:28701701
- Dab: located in, IDA PMID:7680635; IEA
- Karybeta3: located in, IDA PMID:14668392
- tRNA:Lys-CTT-1-5: located in, IC PMID:26673694
- tRNA:Gly-GCC-1-12: located in, IC PMID:26673694
- Gcn2: is active in, IBA | located in, IC PMID:9139706
- tRNA:Gln-TTG-2-1 (transfer RNA:Glutamine-TTG 2-1): located in, IC PMID:26673694
- Aven: located in, IDA PMID:21368576
- tRNA:Gly-GCC-2-1: located in, IC PMID:26673694
- Tbc1d22: located in, IDA PMID:34469730
- Gart: is active in, IBA | located in, HDA PMID:25294944
- smp-30: located in, ISM PMID:10817837
- dco: located in, IDA PMID:36994075; TAS; IEA
- tRNA:Ile-AAT-1-5 (transfer RNA:Isoleucine-AAT 1-5): located in, IC PMID:26673694
- tRNA:Val-AAC-2-1: located in, IC PMID:26673694
- S6kII: located in, IDA PMID:16763554
- tRNA:His-GTG-1-4: located in, IC PMID:26673694
- Hsp23: located in, IDA PMID:32437379
- tRNA:Tyr-GTA-1-2: located in, IC PMID:26673694
- tRNA:Leu-CAG-1-8: located in, IC PMID:26673694
- Pabp2: located in, IDA PMID:16198293
- fuss: located in, IDA PMID:22879948
- mir-2b-1: is active in, IC PMID:38869942
- Rop: located in, TAS PMID:12667755; IDA PMID:7917291; IEA
- Sry-delta: located in, IDA PMID:2511050
- tRNA:Arg-CCT-1-1: located in, IC PMID:26673694
- tRNA:Ile-AAT-1-7: located in, IC PMID:26673694
- mir-79: is active in, IC PMID:40561754
- Rbp4: located in, IDA PMID:26443637; IDA PMID:9111341
- tRNA:Tyr-GTA-1-5: located in, IC PMID:26673694
- tj: located in, IDA PMID:37882771
- tRNA:Arg-ACG-1-6: located in, IC PMID:26673694
- Usp10: located in, HDA PMID:25294944
- tRNA:Ile-TAT-1-2: located in, IC PMID:26673694
- Prx2: is active in, IBA | located in, IDA PMID:11677042
- CG6583 (uncharacterized protein): located in, HDA PMID:25294944
- Vha55: located in, HDA PMID:25294944
- speck: located in, IDA PMID:22758915
- tRNA:Leu-AAG-1-3: located in, IC PMID:26673694
- twin: located in, HDA PMID:25294944
- tRNA:Arg-TCG-2-1: located in, IC PMID:26673694
- St3 (Sulfotransferase 3): located in, NAS PMID:18256476
- tRNA:Cys-GCA-4-1 (transfer RNA:Cysteine-GCA 4-1): located in, IC PMID:26673694
- tRNA:Thr-AGT-1-5: located in, IC PMID:26673694
- HDAC4: located in, IDA PMID:16137856; IDA PMID:25996931
- tRNA:Gln-CTG-1-1: located in, IC PMID:26673694
- tRNA:Leu-TAA-3-1: located in, IC PMID:26673694
- Pect: is active in, IDA PMID:33064773
- tRNA:Phe-GAA-1-7: located in, IC PMID:26673694
- eIF3d1: located in, ISS PMID:10908586
- ci: located in, IDA PMID:10529426; IDA PMID:10825151; IDA PMID:10862750; IDA PMID:11090136; 9 more
- Fmo-1: is active in, IBA | located in, IDA PMID:15352153
- tRNA:Pro-CGG-2-1: located in, IC PMID:26673694
- tRNA:Leu-CAG-1-5 (transfer RNA:Leucine-CAG 1-5): located in, IC PMID:26673694
- SNF4Agamma: located in, IDA PMID:18285699; IEA
- tRNA:Ile-TAT-1-1: located in, IC PMID:26673694
- tRNA:Val-CAC-1-1: located in, IC PMID:26673694
- Snoo: located in, IDA PMID:17434471
- RpL41: located in, HDA PMID:25294944
- Ssrp: located in, IDA PMID:19605348
- tRNA:Ile-AAT-1-4 (transfer RNA:Isoleucine-AAT 1-4): located in, IC PMID:26673694
- tRNA:Asn-GTT-1-9: located in, IC PMID:26673694
- cib: is active in, IBA | located in, IDA PMID:14668392
- Smr: located in, HDA PMID:25294944
- tRNA:Gln-CTG-4-1: located in, IC PMID:26673694
- Su(fu) (Suppressor of fused): located in, IDA PMID:10825151; IDA PMID:14645371; IDA PMID:16595130; TAS
- tRNA:Phe-GAA-1-6: located in, IC PMID:26673694
- tRNA:Ala-AGC-1-1: located in, IC PMID:26673694
- Hsc70-4: is active in, IBA | located in, HDA PMID:24292889
- dx: located in, IDA PMID:33555648; TAS
- Pngl: is active in, IBA | located in, IDA PMID:20479940
- tRNA:Arg-ACG-1-4: located in, IC PMID:26673694
- HisRS: is active in, IBA | located in, HDA PMID:25294944
- LRP1: located in, HDA PMID:25294944
- Pex19: located in, IDA PMID:26865094
- tRNA:Thr-AGT-1-2: located in, IC PMID:26673694
- PIP4K (Phosphatidylinositol 5-phosphate 4-kinase): located in, IDA PMID:30718367
- tRNA:Ile-AAT-1-6: located in, IC PMID:26673694
- RNaseZ: located in, IDA PMID:26553808
- Mocs2B (Molybdenum cofactor synthesis 2B): is active in, NAS PMID:29491838; IBA | located in, IEA; ISS
- tRNA:Thr-CGT-1-1: located in, IC PMID:26673694
- CG17292: located in, HDA PMID:25294944
- tRNA:Lys-TTT-2-2: located in, IC PMID:26673694
- Mms19: is active in, NAS PMID:29491838
- stumps: is active in, IBA | located in, IDA PMID:14993266; IDA PMID:9809073
- tRNA:Gln-CTG-2-3 (transfer RNA:Glutamine-CTG 2-3): located in, IC PMID:26673694
- tRNA:Arg-TCT-2-1: located in, IC PMID:26673694
- Cul3: located in, IDA PMID:20065088
- phyl: located in, IDA PMID:29276156
- tRNA:Gly-GCC-1-8: located in, IC PMID:26673694
- ctp: is active in, IDA PMID:33538693
- PIP82: located in, IDA PMID:32579558; IEA
- tRNA:Glu-TTC-1-3: located in, IC PMID:26673694
- tRNA:Thr-CGT-1-2: located in, IC PMID:26673694
- Mondo: located in, HDA PMID:25294944
- Lsd-2: is active in, IBA | located in, IDA PMID:17079271
- Unr: is active in, IDA PMID:16452509
- tRNA:Cys-GCA-1-1: located in, IC PMID:26673694
- tRNA:Leu-TAG-1-2: located in, IC PMID:26673694
- tRNA:Tyr-GTA-1-4: located in, IC PMID:26673694
- ps: located in, HDA PMID:25294944
- Arp3: located in, IDA PMID:32503943
- galla-2: is active in, NAS PMID:29491838
- Ldh: is active in, IDA PMID:38170735; ISS
- sra: located in, IDA PMID:16222229
- Ptpmeg2: located in, HDA PMID:25294944
- Dad: located in, IDA PMID:33064024; IDA PMID:36641752
- tRNA:Lys-CTT-1-4: located in, IC PMID:26673694
- car (carnation): located in, TAS PMID:12667755
- Glyp: is active in, IBA | located in, IDA PMID:30918052
- loqs: located in, IDA PMID:15918769; IEA
- tRNA:Val-AAC-2-3: located in, IC PMID:26673694
- Graf: located in, IDA PMID:33835025; IEA
- JMJD4: located in, IDA PMID:28701701
- tRNA:Thr-AGT-1-7: located in, IC PMID:26673694
- tRNA:Thr-TGT-2-4: located in, IC PMID:26673694
- eIF2alpha: located in, IEA; ISS PMID:8144032
- CG7044: is active in, IDA PMID:39032490 | located in, IEA
- S6KL (S6 Kinase Like): located in, IDA PMID:25748449
- tRNA:Arg-ACG-1-9 (transfer RNA:Arginine-ACG 1-9): located in, IC PMID:26673694
- Ccs: is active in, ISS | located in, IDA PMID:22758915; IEA
- TER94: is active in, IMP PMID:38710747; IBA
- tRNA:Leu-TAA-4-1: located in, IC PMID:26673694
- Dif: located in, IDA PMID:14585960; IDA PMID:8242747; TAS
- IntS12: located in, IDA PMID:36641752
- Ufm1: is active in, IDA PMID:37086384
- eIF4E1: located in, IDA PMID:10890448; IDA PMID:11500381; IDA PMID:20869429; TAS; 1 more
- foxo: located in, IDA PMID:16564014; IDA PMID:21565616; IDA PMID:29180716; TAS
- tRNA:Gly-GCC-1-2: located in, IC PMID:26673694
- wam: located in, IDA PMID:32387369
- bun: is active in, IBA | located in, HDA PMID:25294944; IDA PMID:7555710
- tRNA:Asn-GTT-1-4: located in, IC PMID:26673694
- Ctps (CTP synthase): located in, HDA PMID:25294944
- tRNA:Ala-AGC-2-1: located in, IC PMID:26673694
- tRNA:Glu-CTC-2-3: located in, IC PMID:26673694
- Pka-C1: is active in, IDA PMID:25648146; IBA | located in, IDA PMID:25017992; TAS
- tRNA:Tyr-GTA-1-3: located in, IC PMID:26673694
- tRNA:Trp-CCA-1-1: located in, IC PMID:26673694
- Cbp20: located in, IDA PMID:35260552
- Apc2: is active in, IDA PMID:27068743 | located in, IDA PMID:31189665; TAS
- tRNA:Gly-TCC-2-1: located in, IC PMID:26673694
- Capr: located in, HDA PMID:25294944
- eIF2Bgamma (eukaryotic translation initiation factor 2B subunit gamma): located in, IEA; ISS PMID:10908586
- Sod1: is active in, IDA PMID:22758915
- tRNA:Ser-GCT-2-3: located in, IC PMID:26673694
- Npl4: located in, HDA PMID:25294944
- tRNA:Pro-CGG-2-3: located in, IC PMID:26673694
- St2: located in, NAS PMID:18256476
- tRNA:Ser-CGA-1-4: located in, IC PMID:26673694
- tRNA:Gly-GCC-1-11: located in, IC PMID:26673694
- DppIII (Dipeptidyl aminopeptidase III): located in, IDA PMID:12846841
- Ip6k: located in, ISS PMID:15322119
- Zw (Zwischenferment): is active in, ISS; IBA | located in, IEA
- Eip63E: located in, HDA PMID:25294944
- Cyt-c-d: located in, IDA PMID:12356728; IDA PMID:17557079; IEA
- CCT7: located in, HDA PMID:25294944
- Ddx56: located in, ISS PMID:33109765
- mir-137: is active in, IC PMID:40554764
- eya (eyes absent): located in, IDA PMID:19217428
- tRNA:Asp-GTC-1-3: located in, IC PMID:26673694
- Art4: located in, IDA PMID:17459088
- tRNA:Pro-AGG-1-7: located in, IC PMID:26673694
- Not1: located in, IDA PMID:20504953
- tRNA:Lys-CTT-1-8: located in, IC PMID:26673694
- tRNA:Gln-TTG-1-1 (transfer RNA:Glutamine-TTG 1-1): located in, IC PMID:26673694
- Gyg (Glycogenin): located in, HDA PMID:25294944
- CG8665: is active in, ISM PMID:25549576
- Irp-1A: is active in, IBA | located in, IMP PMID:31784520
- tRNA:Gly-GCC-1-13 (transfer RNA:Glycine-GCC 1-13): located in, IC PMID:26673694
- BicD (Bicaudal D): is active in, IBA | located in, HDA PMID:25294944
- Tm1: located in, HDA PMID:25294944
- dind: located in, IDA PMID:30120539
- Urm1: is active in, IDA PMID:26715182 | located in, IEA
- mbf1: located in, IDA PMID:29523653
- Cyp1: located in, ISS PMID:1707759
- 4E-T: located in, IDA PMID:25179781
- grp: located in, HDA PMID:25294944
- tRNA:Arg-ACG-1-3: located in, IC PMID:26673694
- tRNA:Tyr-GTA-1-1: located in, IC PMID:26673694
- deltaTry: located in, IDA PMID:23805892
- flw: is active in, IDA PMID:39032490 | located in, TAS
- tRNA:Asn-GTT-1-2: located in, IC PMID:26673694
- Arpc1 (Actin-related protein 2/3 complex, subunit 1): located in, IDA PMID:32503943
- eIF5B: located in, HDA PMID:25294944
- vap: located in, IDA PMID:10022880
- tub: located in, IDA PMID:22464168; TAS
- cdi: located in, IDA PMID:17118962
- tRNA:Arg-TCG-3-4: located in, IC PMID:26673694
- Ubqn: is active in, IBA | located in, HDA PMID:25294944
- tRNA:Gln-CTG-2-2: located in, IC PMID:26673694
- asRNA:CR44275: located in, IDA PMID:28343963
- tRNA:Lys-TTT-2-1: located in, IC PMID:26673694

Identifier: GO:0005829
Parent terms: is a cellular anatomical structure; part of cytoplasm
Child terms with annotated genes: phosphopyruvate hydratase complex (1); chaperonin-containing T-complex (8); 6-phosphofructokinase complex (1); ribonucleoside-diphosphate reductase complex (2); guanylate cyclase complex, soluble (5); IkappaB kinase complex (1); cytosolic ribosome (195); TSC1-TSC2 complex (3); apoptosome (2); ER membrane insertion complex (5); Las1 complex (1); presynaptic cytosol (6); postsynaptic cytosol (4); mCRD-mediated mRNA stability complex (1); molybdopterin adenylyltransferase complex (2); sulfurtransferase complex (9)
